# autosomal recessive nonsyndromic deafness 44

Organism: Mus musculus
Source: Alliance of Genome Resources disease annotations
Evidence codes: IEA electronic annotation

An autosomal recessive nonsyndromic deafness that has material basis in mutation in the ADCY1 gene on chromosome 7p12.

Associated genes (1):
- Adcy1 (adenylate cyclase 1): implicated via orthology, IEA based on ADCY1 (Hsa)

Identifier: DOID:0110501
Synonyms: ADCY1-RELATED CONDITION; autosomal recessive deafness 44; AUTOSOMAL RECESSIVE NONSYNDROMIC HEARING LOSS 44; DFNB44
Parent terms: is a autosomal recessive nonsyndromic deafness
